# ZNF71 (zinc finger protein 71)

Organism: Homo sapiens
Source: ChEA3, ARCHS4 co-expression library
Content: the 300 genes whose expression follows the factor's most closely across public RNA-seq samples

Co-expressed genes (300):
GAPDHP15, TMED10P2, TMED10P1, GAPDHP67, GAPDHP39, GAPDHP28, GRPEL2P2, GAPDHP73, GAPDHP36, GAPDHP2, GAPDHP40, GAPDHP71, PROS2P, GAPDHP61, TAS2R63P, GAPDHP69, GAPDHP75, SLC35E4, TAS2R19, NSMCE2, ZNF491, GAPDHP21, MRM1, CLYBL, GAPDHP52,
GAPDHP45, GAPDHP44, POLR2C, GAPDHP1, ELAVL1, GAPDHP62, YARS2, GAPDHP64, GPN2, OTUD6B, SLC67A2, TMEM161BP1, VTI1A, KPTN, GAPDHP65, POFUT3, ETV4, GAPDHP63, GAPDHP42, GAPDHP33, ADAT2, EIF2S2, GAPDHP38, PIH1D1, KCNJ14,
CIAO3, DGKG, STX6, GAPDHP24, SPRY2, GAPDHP59, EIF4G2, LRRC57, NUDT13, LGALS3, PNO1, STX17, ACTR1B, ZNF346, PEX12, FAABTP, METTL8, FXYD5, ERAL1, PIGL, TRIM39, CYP20A1, RNF26, ZNF383, FAM151B,
FNTB, GAPDHP46, TMEM41A, SRFBP1, SUV39H1, GRPEL2, QTGAL, LZTS1, ZSCAN21, PPCDC, UBE2K, RAB7A, GAPDHP58, GPKOW, ORMDL1, YIPF3, TUBA1A, ALKBH1, TUBB3, ZSCAN22, TMED10, COQ10B, TUBB2B, CRMP1, DPYSL5,
GAPDHP32, MLLT11, PANX1, ARL10, GAPDHP70, SRGAP3, GAPDHP68, ELF1, CYB5R5, NREP, ERCC8, RBM4, PGGT1B, GORASP1, PSMD11, CHURC1-FNTB, PAFAH1B3, MRPL19, DRAXIN, FAM120A, STN1, BTBD8, ASPRV1, SOX11, MAGED4B,
TBC1D20, SERPINB1, HEMK1, DPYSL4, NKAP, ZNF121, MTHFD2L, ATAT1, ZIK1, TADA1, TMEM161B, MAP1B, PCDHB2, INA, S100A6, RBM14-RBM4, GSTA4, FNBP1L, JPT1, MACROH2A2, GRK4, ST8SIA2, PPP2R5E, COQ10BP2, SLC1A6,
AASDHPPT, HDGF, TUBB2A, TRIB2, TAGLN3, RGS12, TAS2R64P, MINK1, CERS2, DCC, RAD23B, GAPDHP60, FICD, HADHA, MSANTD1, PSMB1, SWSAP1, ATP1A1, RCN2, MAGED4, WSB1, STMN1, BIRC6, SUGT1, BCDIN3D,
SP1, DDAH2, ZBTB7B, FXYD6, PICALM, IQGAP1, SLCO4A1, UPF1, TTC3, STMN4, INPPL1, EIF4G1, TRIM25, ANXA11, BLTP2, U2AF2, RBM4B, GPC2, LRPAP1, TMEM169, ATCAY, SMARCD2, PIEZO1, ARF3, CPT1C,
GNG2, RTN1, NOVA1, SANBR, ZNF423, GAPDHP27, ZNF713, STOX2, YWHAQ, TMEM35A, RPL12, BLCAP, TRAF7, CHMP4B, EHBP1L1, MGAT4B, CPT1A, TBCB, MAP2, CAST, ISY1-RAB43, HDAC2, PNMA1, HNRNPL, EIF1B,
ACTR2, TRIM26BP, ZDHHC5, IPO7, ELAVL4, BTBD10P2, LRRC59, GANAB, UCHL1, MAP2K3, PANK3, GDAP1L1, NOP9, RXRA, NFE2L1, DNM2, ESRRA, TM9SF3, MT-ND4, DPF1, PHF21B, KLHL7, MOGS, PLCB3, PROS1,
TLN1, FZD3, APH1A, MBD2, USP11, PCBP4, GLYR1, CLUH, ACADVL, SLC35E3, GAPDHP29, ESYT2, NUCB1, YRDCP1, WNK3, PRKCSH, CCDC90B, MAGED1, RNFT2, RUNX1T1, ACIN1, HAUS8, HSDL1, STMN2, ERGIC1,
SSBP2, HNRNPUL2, F11R, ACTN4, AKT1, DAZAP1, MARCKSL1, NOMO2, MORN4, PSPHP1, MAP6, MTCL3, KHNYN, PPP3R1, TGOLN2, RPL23AP42, FAXC, KIAA0408, NACC1, NYAP2, ZNF766, IGFBPL1, RUFY3, HDLBP, FSD1
